# GOBP_PROTEIN_IMPORT_INTO_PEROXISOME_MATRIX_DOCKING

Organism: Homo sapiens
Source: MSigDB 2026.2.Hs, GO biological process

protein import into peroxisome matrix, docking

Members (5):
PEX5L, PEX5, PEX39, PEX13, PEX14

Exact source: GO:0016560
